# circadian regulation of translation (GO:0097167)

Organism: Drosophila melanogaster
Source: FlyEnrichr library GO Biological Process GeneRIF Predicted zscore
Set type: genes predicted for the term from their co-expression with genes already linked to it

Genes (84):
norpA, Sh, Lpin, Pdp1, Pkn, pyd, lqf, Msp300, Lk6, sdt, DopEcR, Calx, Ca-alpha1D, tim, LIMK1, dlg1, Slik, Mhcl, sima, vri, eys, milt, boss, trp, ftz-f1,
par-1, sws, Pdfr, syd, Fife, Wnk, unc80, futsch, sky, Pi4KIIIalpha, jvl, inaE, na, Asx, rdgB, hppy, Rbp, Afti, Nf1, Mctp, Mob2, fred, csw, Culd, unc79,
rg, Usp8, CycG, stops, scrib, qvr, ACC, Syn, ps, NaCP60E, Wdr62, bun, siz, sgg, rtp, Dab, spen, ninaC, lilli, CarT, shot, Khc-73, Ank2, spir, didum,
trpl, dnr1, skd, tay, lap, app, hiw, RhoGAP100F, EndoA
